Organism: Arabidopsis thaliana
Source: Gene Ontology annotations
Aspect: molecular function
Evidence codes: IBA biological aspect of ancestor; IEA electronic annotation; IMP mutant phenotype

Genes annotated directly (1):
- OXP1 (oxoprolinase 1): enables, IMP PMID:18768907; IEA; IBA

GO term: 5-oxoprolinase (ATP-hydrolyzing) activity
Catalysis of the reaction: 5-oxo-L-proline + ATP + 2 H2O = L-glutamate + ADP + 2 H+ + phosphate.
Identifier: GO:0017168
Parent terms: is a hydrolase activity, acting on carbon-nitrogen (but not peptide) bonds, in cyclic amides
